Organism: Homo sapiens
Source: miEAA, NPInter mature

microRNAs (35):
- hsa-miR-4319
- hsa-miR-205-5p
- hsa-miR-218-1-3p
- hsa-miR-185-3p
- hsa-miR-216a-3p
- hsa-miR-187-3p
- hsa-miR-125b-5p
- hsa-miR-155-3p
- hsa-miR-320b
- hsa-miR-125a-3p
- hsa-miR-877-3p
- hsa-miR-320d
- hsa-miR-330-3p
- hsa-miR-181b-3p
- hsa-miR-331-3p
- hsa-miR-335-3p
- hsa-miR-192-3p
- hsa-miR-1298-5p
- hsa-miR-532-3p
- hsa-miR-154-3p
- hsa-miR-106a-3p
- hsa-miR-320c
- hsa-miR-136-3p
- hsa-miR-3681-3p
- hsa-miR-215-5p
- hsa-miR-299-3p
- hsa-miR-4429
- hsa-miR-7-2-3p
- hsa-miR-127-5p
- hsa-miR-613
- hsa-miR-409-5p
- hsa-miR-144-3p
- hsa-miR-371a-3p
- hsa-miR-324-3p
- hsa-miR-615-3p

microRNA set: LINC00476
